Organism: Homo sapiens
Source: Harmonizome dataset GO Cellular Component Annotations 2015
Set type: cellular component

Genes (15):
- DKC1 (dyskerin pseudouridine synthase 1)
- FBL (fibrillarin rRNA 2'-O-methyltransferase)
- GAR1 (GAR1 ribonucleoprotein)
- LSM6 (LSM6 homolog, U6 small nuclear RNA and mRNA degradation associated)
- MPHOSPH10 (M-phase phosphoprotein 10)
- NAF1 (nuclear assembly factor 1 ribonucleoprotein)
- NHP2 (NHP2 ribonucleoprotein)
- NOP10 (NOP10 ribonucleoprotein)
- NOP56 (NOP56 ribonucleoprotein)
- NOP58 (NOP58 ribonucleoprotein)
- POP1 (POP1 ribonuclease P/MRP subunit)
- POP4 (POP4 ribonuclease P/MRP subunit)
- RRP9 (ribosomal RNA processing 9, U3 small nucleolar RNA binding protein)
- SNRNP40 (small nuclear ribonucleoprotein U5 subunit 40)
- SNU13 (small nuclear ribonucleoprotein 13)

Gene set: small nucleolar ribonucleoprotein complex
A ribonucleoprotein complex that contains an RNA molecule of the small nucleolar RNA (snoRNA) family and associated proteins. Most are involved in a step of processing of rRNA: cleavage, 2'-O-methylation, or pseudouridylation. The majority, though not all, fall into one of two classes, box C/D type or box H/ACA type. (Gene Ontology, GO_0005732)
Link: http://amigo.geneontology.org/amigo/term/GO:0005732
